LINC01176
Homo sapiens, Enrichr library lncHUB lncRNA Co-Expression

Set type: genes whose expression correlates most with the named gene across public RNA-seq samples
Resource: https://amp.pharm.mssm.edu/lnchub/

Genes (100):
AGAP4, AGAP6, ANKS3, ANKZF1, BCL2L2-PABPN1, BRICD5, C1orf159, C1orf35, C3orf62, CCNL2, CDK10, CDK3, CDK5RAP3, CENATAC, CENPT, CHKB, CHKB-CPT1B, CLASRP, CLK2, CPT1B, CXXC1, D2HGDH, DALRD3, DCST2, DPH7,
E4F1, EME2, ERMARD, FAM110A, FAM193B, FOXH1, FSCN3, GNRH1, GOLGA6L4, HRAS, INTS11, IRF3, JMJD7-PLA2G4B, KIFC2, KLHL17, LENG1, LUC7L, NADSYN1, NEIL1, NPIPA2, NPIPA5, NPIPA7, NPIPA8, NPIPB11, NPIPB12,
NPIPB13, NPIPB15, NPIPB3, NPIPB4, NPIPB7, NUDT17, OFD1, PABPN1, PAXX, PCP2, PET100, PHKG2, PIDD1, PILRB, PLA2G4B, PMFBP1, PPIAL4H, PRPF39, PSMG3, QTRT1, RAD9A, SLC25A28, SNRNP70, TAFAZZIN, TBC1D3,
TBC1D3B, TBC1D3C, TBC1D3D, TBC1D3E, TBC1D3F, TBC1D3G, TBC1D3H, TBC1D3I, TBC1D3K, TBC1D3L, TEN1-CDK3, TEPSIN, THOC1, THTPA, TNFRSF25, TRA2A, UBXN11, USF1, VCPKMT, WASHC1, YJU2B, ZBTB48, ZNF133, ZNF692, ZRSR2
